Gene set: domains
Species: Homo sapiens
Database: Harmonizome dataset GeneRIF Biological Term Annotations
Set type: biological term
Association: gene-biological term associations from literature-supported statements describing functions of genes
Measurement: association by literature curation

Genes (1591):
SMN1, CYP3A4, HEXIM1, SDC4, CHFR, AIM2, PHF6, ARFGEF2, PRSS36, APTX, LGALS8, FGD4, MYD88, DIABLO, RXFP3, SLIT3, PDCD6, UPF3A, GC, BEST4, PDYN, MEST, MAP2K4, CR1, IRAK4,
ANKS1A, PKD1, ADRB2, SYT16, FLNA, PPP1R1A, SCNN1A, GRN, ACVR2B, MC3R, ATP2B4, MARK2, TARDBP, SPIRE1, EPAS1, CHRNA1, FYCO1, KLKB1, NKX2-5, BEST1, PYCARD, IFNB1, CR2, DOK1, GHR,
KIT, ATP7B, SHANK3, VIPR1, SPTB, CAPN7, BTRC, PRKCB, IFNLR1, FSCN1, SYNE3, NCF1C, XPC, SLC25A3, ATXN3, FERMT3, RB1, PMEL, WAS, RXFP4, UBA1, NFYB, AGO3, CUL3, DDX3X,
CELF2, RBSN, PRMT7, APCS, RNF11, SNX14, APOA5, KCNE2, POSTN, TAF12, PLEKHF1, CENPF, PIK3C2A, ERBB2, APLF, ITGB5, ITM2B, CCR5, TET2, C1QA, TOMM20, ADCY6, WBP1, MCHR2, SRRM1,
EHMT1, UBA2, TNIP3, BEST2, NR3C2, ICAM4, CD44, ITGA2, MDM2, ZC3HAV1, RBM10, TNPO1, BMP2, GRIA1, EEF1A1, MYH14, FOXP3, ANK1, SLC28A3, NCK1, TRIM5, COL1A2, STAR, NDP, ACAN,
SLC22A5, HSF4, CLCNKB, NCF4, HSPA5, PRKG1, TNFRSF1A, SNCA, CTNNB1, KCNE4, GGA1, GRB2, DLG4, ARRDC4, IGF2BP1, CD63, ABL1, PHKA2, PARP15, CACNA1D, KAT7, GTF2H2, MMP2, CTLA4, PDIA3,
KCNA4, SLC29A1, FCN1, RNF169, MBNL1, MSN, EPB41, HMG20B, ELAVL1, DHX9, HDAC4, SMARCA5, AAAS, ZBP1, PAX6, PIK3R5, SCML2, RAB22A, ABCD1, SERPINE2, NTN1, GUCY1B1, SPTA1, TAL1, WWC1,
CD8A, APOC1, PPARGC1B, ADRB3, FSHR, ADAMTS1, EYS, TACC1, MAGI1, VAV2, LGI1, TACC3, NDOR1, TOMM70, HNRNPD, ABCA1, SERPINA12, AKAP13, STXBP1, ELF2, NEB, PTPRA, CXCR2, CHRNB2, FGFR1,
DNM1L, CD80, LACRT, TNFRSF25, DMBT1, SPEN, SORL1, GRB10, PTPRS, SLC25A23, CDH1, LAT, TGM2, MYO18A, DDX28, NMNAT1, NCOA1, EIF4A3, MIR17, USO1, MADCAM1, FOXO4, CYLD, ATG16L1, WARS1,
STOM, TRPC1, IL2RA, AQP4, BAG4, MID1, TGFBI, MAPRE2, JAK2, SP1, CABIN1, ALOX5, CXCR3, COL13A1, ADORA2B, YARS1, MAP1A, POLD1, KRT5, MICA, GSK3B, NOD2, PLCG1, TNFSF11, POLD3,
GP1BA, FLCN, EPPIN, AGO1, NR2F2, SHC4, PRKCD, PPARGC1A, TRPV4, PHF20, NRG1, FST, KCNMB2, FASLG, PTK2B, MDS2, EIF4A1, PRKCZ, SLC6A1, ADRA1A, TOP2A, TRIP11, SLC4A1, TRIP10, VPS4B,
KCNE1, PXN, CASP8, CYB5R4, AKAP12, ACVR2A, FUBP1, TSG101, WBP4, MED15, ITGAM, CHST14, RPL22, PSEN1, ADAMTS12, PI4K2A, MEP1B, APOA4, TJP1, TBX5, IL4R, PAQR3, SLC2A1, TRPS1, EP300,
PLCH1, LCP2, HABP4, ADAM10, KRT14, TLR2, BSCL2, KAT2A, ATP6V0A2, CD83, RET, AICDA, CYP11A1, APP, PML, KCNJ2, CHD2, AKAP1, LTBP4, DEK, SF3B6, DEAF1, CACNA1H, CFHR4, CDC42,
BMP1, PPP4R3A, DDX20, GRK2, ARAP3, APOA2, BCL6, P4HB, HPX, RPL7A, COX19, CETN2, RAD23A, FLNC, UIMC1, HCK, NBN, SMAD4, LRRK2, FES, CRYBG1, PIK3CG, HLA-DRB1, FCAR, EIF2AK2,
KLHL11, PDZK1, VHL, TAP2, CYP27A1, TNIP2, JAK1, ABCA4, KCNH1, CLCN1, CHN2, NIBAN3, LDLR, USP15, PIDD1, CKM, BAX, SIGMAR1, FLT1, COPB2, ROCK1, ADAMTS2, INVS, KIR2DL5A, RHCG,
TNFSF10, CREB1, TOP1, SEPTIN4, CHORDC1, THBS1, CLDN1, RAD50, JAK3, SND1, NLRC5, ERCC1, IL6, APBB1IP, IGF1, PRKAR2B, KIR3DL1, AADAC, ST14, NCOA2, CCDC80, ITGA7, IGFBP2, TES, PTK2,
ATF7IP, CCL19, DUX4L1, LGALS9C, MIR26A1, CRKL, PLK3, GTF3C1, MORF4L1, ENPP1, TRIM6, CLDN7, VWF, FSBP, JUN, LMO2, PARP1, YWHAQ, UHRF2, GINS4, ZNF703, XRCC1, FHL2, LTB4R, LNPEP,
RYR2, FERMT1, JUNB, TOPBP1, ZHX1, F11, NRIP1, HYAL1, PRF1, ERVFRD-1, BAK1, JAZF1, RAI1, CHD4, LAIR1, EIF4G1, CDKN2A, LIMS1, RUNX1T1, GHSR, ASIC1, FRS2, SDC2, IL32, RTEL1,
PDE11A, PTPRF, MAPK1, BAALC, DVL1, TLR3, DMPK, FAS, TRADD, VDR, SRF, DTNBP1, PLAU, TRERF1, SNX2, BST1, CLRN1, CCNT2, SOCS4, MED25, GABRG2, NASP, MX2, EIF2S2, SMCHD1,
MUC2, APOBEC3G, SCN5A, UGT1A1, GNAQ, COMT, CFI, CXCR4, NPHS1, PARP14, ARHGAP26, COL17A1, SNX9, PTX3, BTAF1, CD209, BCL2, DSG1, ANTXR1, MMP14, BST2, EPHA2, STIM1, PROM1, ACE,
ZMYND11, PKHD1, APOBEC3B, TNS2, FXR2, NGFR, ARHGAP44, ATF7IP2, GEMIN5, SMNDC1, ZDHHC17, NFE2L2, ELSPBP1, SF3B4, MLNR, STAB2, ABL2, F5, ZMYND10, FRK, SH2B3, RTN4, TERF1, DRD4, TERF2,
DKK1, CD81, NEDD4L, SRSF2, BDKRB2, FNBP1, MIR20A, PLOD2, SLX4, DGKA, LCMT2, NOTCH1, CSMD3, PCDH1, XRCC5, CDKN1A, TCF3, SECISBP2, TLL2, PCSK9, MECP2, CDC27, MAP2K1, KDM1B, IKBKG,
CLOCK, FPR1, FLOT2, MTCH1, SRPK1, NUP98, TRIM21, NUP214, MARK1, RAF1, CXCL11, IGL, TF, PTGIR, CEBPG, NEWENTRY, TMPRSS6, CHIT1, MCTP1, SNAPC2, SLC26A9, VWA1, BACE2, DOK2, CD47,
MBD2, OASL, SMOC1, RHOB, TRIM6-TRIM34, LHCGR, P3H1, FCN2, GATA1, ACTL7A, TDRD3, SFTPD, TRPC3, UBC, OMD, KIF4A, CLASP1, PRKCE, SOX9, FFAR2, RXFP1, GRIPAP1, NUF2, LY96, AR,
IL2RB, FMR1, PRKAG2, CPS1, ADCY10, WNK1, HCCS, IGFBP1, KCNQ3, TNRC6A, ADAMTS13, PRKACA, TAF4, STUB1, CREG1, ADCYAP1R1, ZFPM1, PMP22, KCNN4, ANO6, PCOLCE, MIRLET7G, CFTR, CEP290, HNRNPK,
SRGAP1, VCAN, PODXL, POLD2, PHLPP1, HNF1B, DCN, NPM2, POU5F1, STAT3, ARNT, DST, YBX1, PTPN14, APOBEC3F, PTPN4, TRIO, ARL1, PHF19, GNRHR, CABP1, CTNND1, TP73, PRPF40A, APBA1,
RAB11A, ERLIN2, HDAC1, RNF103, F3, TXNIP, ZC3H7B, NRP1, BACH1, CTSB, TRPC6, USP7, PARN, TBC1D4, PEX19, MET, CADM3, IL18R1, NMNAT3, CLPP, APH1A, FCGR3A, COL7A1, NENF, PRAM1,
BCL10, WWOX, NUP35, SLC9A6, OSTF1, FERMT2, SLC4A4, MAP6D1, PAK2, F13B, BCL2L14, ADGRE2, MMP7, XIRP1, LUM, HLA-B, NAGK, IFNA1, CYTH2, PUM1, N4BP2, LAMA1, SF3B1, NFKB1, PRUNE2,
PICK1, CTCF, INO80, PLXNA1, SCRIB, BSG, RBMX, FSTL3, PLCD1, F10, PLSCR1, TOR1A, LMNA, PARP12, WRN, TGFB1, NCAM2, ASIC2, TIMP3, PHKA1, EPB41L5, CHD7, MUC13, THBD, CXCR1,
SLA2, BIRC2, ERLIN1, CAPN3, SRPX, SET, VTN, TAP1, SMYD3, NPR3, KCNB1, DMTN, KCNQ2, FBN1, HSD17B4, PDE4B, EPS15, CBL, MCPH1, RXFP2, HMGA2, CXCL9, CYTH3, FYB1, YWHAZ,
PKD2, JAG1, AIRE, UPF3B, RPH3A, XRCC4, TNIP1, MALT1, USP5, VNN1, EPB41L2, KDM2A, NAPG, EIF4EBP1, SHC1, FOXC1, MMP1, CLPB, ITK, PIK3CA, SLC6A2, UPF2, STAB1, HGSNAT, BIN1,
ATL1, SEMA7A, RRM1, ROR2, DLG1, TIMP2, LHX1, ZBED4, CEBPE, RCHY1, RANBP2, BIRC3, NHEJ1, SFTPC, PPP1R11, MYO5A, DCTN2, MGAM, MAP3K5, EMD, DCP2, PRAME, ITGAV, OFD1, FBN2,
MAGEA11, MSR1, F11R, STIM2, XIAP, KLF13, PGR, GGCX, COMP, ZFYVE27, DGCR8, PNPT1, FOS, UROS, SCNN1B, SPDEF, SH3KBP1, IL13RA2, ERCC5, MTOR, ODC1, GLRA1, RBM8A, NCK2, PIK3R1,
DDX41, MYT1L, DAXX, TARBP2, MDM4, DCC, PDE4D, MYB, RHOA, SORT1, SPI1, A2M, ANXA6, ORC2, HIP1, FPR2, EIF1, IL5RA, CNNM4, PYGO1, THBS4, E2F6, CLDN5, POLI, TYMS,
SLC1A3, NEFH, SORBS1, RIGI, TNK2, SUB1, NR2F1, CACNA1C, GLS, PTBP1, FCER2, KCNH5, FOXP2, DNMT3L, NACC1, ANKRD1, PPY, GYPA, ARL4D, PKD2L1, CPEB1, PELP1, MDC1, COL6A3, IGF1R,
GJA1, WIF1, ANKS1B, MEIS3, SAP30, RXRA, DCTN1, SDC1, IGF2R, S100A4, GPA33, NOTCH3, KCNJ1, OPRM1, TH, CSK, NFYA, TPH2, FLT3, EBF1, GNL3, FGFR2, HSPA8, LRBA, GAS6,
CSF1, RDX, ACVR1, TRAF2, PIAS2, PDZD2, COX18, CACNA1F, LILRB2, CDC45, PRKN, SNCB, LAMB2, FLT4, CLPX, SYT1, RAD51C, ENG, SHH, MEIS1, ITGAD, SEC23IP, BAD, GJB2, CRLF2,
PIAS1, FN1, NF2, CD276, TERC, IKBKB, KMT2A, SLC6A3, CYBA, KDM3A, DRD1, BRCA2, MORC2, ZNF346, CREBBP, CAMK2B, MYBPC2, ERCC4, EGFR, LIN7C, SYK, NDC80, RTN3, KCNH2, GABRG1,
MACC1, CLEC4M, CD248, FOXP1, ETF1, RNF2, EHMT2, SOCS1, CAV1, CADM1, ADAMTS9, SCNN1D, CRADD, NR0B1, IL27RA, CACNA2D1, TRPC4AP, CASR, ARIH2, PLCB2, HPSE, CWC22, HSF1, MAPK3, BMF,
SRSF1, DNMT3A, PRNP, VEGFA, GP6, TMPRSS9, CLEC6A, CD2AP, IGFBP5, BID, APAF1, MYLIP, MYH13, PRSS3, ACACA, DICER1, PLEKHG6, ADAR, BRAF, IFI16, HK1, PLEC, RAMP1, IGFBP6, VCL,
SLC28A2, PCK1, H4C16, UBE2D2, NOS2, LIG4, PLEK, ARRDC3, ABCG1, MAPK10, NCSTN, ERLEC1, F2, PDE2A, S100B, SNX33, PROS1, IL2, PDIA2, ELN, KAT2B, ANXA1, STAMBPL1, PLK1, AURKA,
LIN28A, SNX1, TNC, ARSA, ADAM22, IL1B, SRSF10, PTK7, FCGR1A, SLC11A2, TRAF3, INSIG1, AGO2, NUP133, ACTN1, ITGB2, IFIH1, ARHGAP8, AMHR2, SEMA4D, TFR2, TLR1, DBP, NR2F6, NR2E1,
BDNF, ECT2, UBQLN1, MMP13, BRCA1, ABCC1, MYH1, PRKCI, CRCP, CALR, NPM1, ACTN3, CXCL12, SRC, CASP3, CNKSR2, NHERF1, BCAR1, UHRF1, BMPR1A, NPY4R, SLC46A1, TLR4, GRIN1, CDH2,
PTPN6, ZAN, CRP, SLC8A1, ELK1, TGFBR2, ROBO1, GRM1, POLH, PARD3, RFXANK, ITGB3, PIGR, U2AF2, S100A6, TMEM201, GMNN, CANX, CAV3, SLC12A2, TNF, PRKCA, BTK, L3MBTL1, CSF1R,
HIP1R, SYT2, ADGRG6, FRZB, PAXIP1, CD86, NTRK3, F7, CLN6, TRIM25, C4B, SLIT2, PDCD4, CLN3, UBE2D3, NANOG, EGLN1, EFNA3, CRYGD, TYK2, RHBG, FCN3, PAH, ITGA10, NFYC,
PYDC2, KLF1, CLMP, IFNGR2, LDB1, NUP107, PSENEN, SCN1A, NCF1, LOXL2, SNCG, SLIT1, CHMP3, RAC1, BBC3, SLC6A4, SRGAP3, MXD1, ADAMTS5, KDR, KIR2DL4, PECAM1, EZH2, CRB2, NR3C1,
CCR3, TFPI, IGF2, PDZD4, PIN1, TP53, BRSK2, LINGO1, C8A, EPRS1, GRM6, PUS10, SYNE2, HSPG2, DES, CCR6, CIB1, CYP19A1, ABCC2, NRF1, NOX1, PHF1, IL3, MCM6, AMOT,
HMCN1, COL14A1, CSRP3, DDX39B, CC2D1A, POLE, SOS1, MAPK8, ZFYVE9, DISC1, EMP2, MYC, NAA80, CD40, LCK, ALB, CUBN, PLEK2, ABCB1, KCNQ1, GBA1, PLAT, MRE11, MCM10, BRIP1,
POU2F1, B3GLCT, H2AX, PSIP1, PLXNB1, SRPX2, SFTPB, BCAM, SLC40A1, JMJD1C, ADAP1, APOL1, AK5, ABCG2, CDH13, ORAI1, DDR1, STK39, SDCBP, HIF1A, NFASC, NUCLEOLIN, BRD4, SCP2, TLX1,
FCGRT, PALS1, SPIN1, USP25, DNMT1, YY1, NCOR1, NSD1, F9, LNX1, BACE1, MED1, MESD, HTRA1, RGS1, BDKRB1, EPO, DOCK1, MMP3, NOTCH4, ENTPD1, NKX3-1, ARL4A, STAT5B, DKK2,
ATM, SNUPN, CASZ1, SMAD3, DOK7, CRYGS, F8, IL2RG, ARL4C, ITGB4, DNAJC7, NCOA6, PPP1R1B, HTRA3, L1CAM, LRP1, UBQLN2, TPH1, CASKIN1, NEBL, CELF4, ERG, MT1A, AQP1, SYTL5,
MMP9, ITSN1, PDLIM5, GP1BB, SELL, TIMP1, LARP6, LILRB1, FGF2, BCL2L13, LRP6, PRKAR1A, TBC1D1, MTDH, ETV6, MAFA, AKT1, VAMP1, TAF15, SYNE1, CLIP1, SLC7A11, THRB, KRT1, CEACAM1,
C1QB, LOXL4, CDH23, MATK, TP63, EIF2A, TOMM22, PDE10A, BTNL2, CACNG2, ESR2, BCL9, EIF5, TCERG1, PTPRD, APC, HNF4A, CD1D, NAIP, RAPGEF3, MAP3K1, SLC16A4, DSG2, LPP, FCGR2A,
MBD1, MPP7, SLC2A4, TLL1, NOD1, YAP1, SERPINE1, NPR2, CAPN9, PSG5, TET1, VAPB, CHRNA4, ERBB4, ALYREF, SALL1, C3, GCC2, RBPJ, APOH, EPHA1, IGFBP3, LGALS9, ATOX1, WWP2,
NUMB, MST1R, CCND2, HLA-A, LAMA2, IL6R, EPHB2, ATMIN, FGFR3, IL6ST, ITCH, CLEC1B, PRLR, RBM20, ICAM1, GNE, PTCRA, STRAP, EXOSC10, CDK9, CALM1, SLC1A2, SCN10A, IKZF3, OCLN,
CAPN1, ITGA4, RN7SK, C2, CD55, CAPN8, GRIN2B, ARHGEF9, OS9, ING1, VAV1, FXR1, DHX29, SNAP25, COL12A1, MAPT, SIVA1, AXIN1, TIPARP, APOB, PRKCG, PNLIP, MCL1, IDE, GJA5,
PACS2, SETDB1, SOCS3, TRAF6, ADAM17, GNAS, SLC19A1, CD4, USH1G, HIC2, FGG, ESR1, ADAMTS4, DRD2, HSP90AA1, PCNA, CRYAB, PROZ, FFAR3, DGKQ, TAS1R3, ID3, ARRB1, STOML2, SOCS5,
WBP2, HGS, TRNT1, IL5, PLAUR, TOMM40, PTPN11, ALKBH4, GLDN, WT1, ARHGAP4, IGHA1, STARD3, RAMAC, NME1, DYSF, ERBB3, PDK2, ESYT2, GATA5, IST1, KCNMA1, BEST3, UBA6, E2F1,
VIM, PTH1R, STOML1, GABRR1, MUC1, NBEA, KPNB1, FCER1A, APOA1, COL1A1, PRKDC, LRIF1, PATJ, APLP1, AHR, TEC, DAB2IP, NMNAT2, VWA2, RAB11FIP1, SLC37A4, HTR3A, MEIS2, ITGA2B, MAP1B,
NUP153, MSTN, PARD6A, PLG, PSMC2, TERT, E2F5, MC1R, RYR1, CELF1, ROR1, FMOD, STEAP1B, NCALD, DDIT3, EGF, CHUK, PGK1, DGKG, ADORA2A, ATP2C1, CDT1, RNF168, SYT7, CNR1,
CLCNKA, RABGEF1, INSR, XRCC6, STRN3, MMS19, TSHR, PCBP2, EZR, RAD51AP1, SCNN1G, MSH2, HDAC2, OTOF, CD2, P2RX7, STXBP5, IFNAR1, CD200, CSF2RB, MCCC2, CFH, PAPSS1, EWSR1, GSDME,
MMP8, MITF, THRA, BRAP, KTN1, EPHB4, BARD1, BLM, C1QC, THBS2, UTRN, MCTP2, ATXN1, SIRPG, ANO1, PDE5A, HGF, LRPAP1, TP53BP1, GUCY2D, ITGA5, SOCS6, HSPB1, MC4R, EPB41L4B,
TXNDC5, CXCL10, OPRD1, CNTN2, USP11, UNC5C, ARHGEF25, TIA1, PHKB, GP9, CNDP2, STIP1, RPA1, LRP5, CTTN, AGO4, GIMAP7, MAPK9, ITGB1, KCNJ11, GPX1, SH3PXD2A, TTN, ATP7A, DNMT3B,
MSI1, KLHL7, APLP2, RAB21, CD207, ARR3, MAL, RBBP8, LBR, PRKAR2A, TOR1AIP1, APOE, SMARCB1, MIRLET7A1, ARL13B, CALCOCO1
